Set: Histiocytosis, Non-Langerhans-Cell
Species: Homo sapiens
Database: Harmonizome dataset DisGeNET Gene-Disease Associations
Link: https://www.disgenet.org/browser/0/1/0/C0019624
Set type: disease
Association: gene-disease associations curated from genetic association studies
Measurement: genetic association by data aggregation from genome-wide association and other genetic association studies

Genes (9):
ARAF BRAF LYZ MAP2K1 MAP2K7 PTPRC RAF1 RUNX1 ZHX2
